Organism: Homo sapiens
Source: Enrichr library Rummagene signatures
Set type: gene sets mined from supplementary tables of open-access papers
Resource: https://rummagene.com/

Labelled down (27):
ABCB1, ADRA2A, ALOX15, ASPN, CDIPT, COL6A2, CYP1A1, CYP1B1, F13A1, FTL, G3BP2, GJA1, H1-4, HP, HPR, IER3IP1, NCCRP1, NOTCH2, NQO1, OGN, PTGS1, RETN, RNF170, RNF180, TNFAIP2,
TOMM70, WWP2

Set: PMC8167176-41598 2021 90676 MOESM5 ESM.xlsx-Down list-Gene Name
Study: PMC8167176
